Organism: Homo sapiens
Source: ChEA3 tissue library, urinary
Content: genes co-expressed with the factor in samples of this tissue

Co-expressed genes (300):
RP11-20I6.1, ADH1C, PPHLN1, ZNF875, RP4-730D4.1, POGK, GCKR, PTPRT, ASB9P1, MRPL22P1, IGSF9, CTAGE3P, RP11-1J11.1, RP11-575G13.2, PKD1L1, RP11-400G3.5, LRRC31, MTND4P19, OR3D1P, ADAD1P2, RP11-22C11.1, KALRN, BMP3, SLC25A35, RP11-544M22.3,
TNFRSF11A, CYP4F8, ATP5PDP2, ZNF781, CARM1LP, OR7E136P, MTND4P20, MATN2, GPR158, DCAF8, ST8SIA3, RP11-229C3.4, OR2L9P, RP11-556O9.4, ZNF607, USP9YP1, SIPA1L3, SLFN13, RP11-220I1.4, HRH3, RP11-114M5.1, AMMECR1LP1, SCGB2B3P, RP11-303G3.10, OR7E130P,
RP11-180P8.4, CCNI2, CYP2C18, BNIP3P22, CRACD, RP11-307I2.1, RP11-561N12.8, ARFGEF3, RP11-162G10.1, CYP2C19, LRRC37A2, RELCH, RP11-927P21.12, ATP8B1, AP000350.6, CYP2C58P, ZNF573, EHF, LARP4B, NRBF2P5, RP11-677M14.6, KMT2A, TANC2, RP11-338N12.1, RP11-631M21.7,
GC, RP11-1023L17.2, SLC10A5, RP11-110I1.5, ZNF571, INPP4A, TRIT1, ALMS1, KMT2C, AGO1, RP11-400G3.3, AC000374.1, CTD-2542C24.14, UBE4A, HS3ST5, TET3, UHMK1, RP11-271K11.5, PASK, ACACA, RP11-1223D19.6, VIRMA, UBXN2B, TXNP5, AP004289.2,
PDE7A, MINDY4, FKBP1AP2, COX5BP2, BNIP3P39, CTAGE6, RP11-1396O13.1, RP11-795J1.2, MUC5B, ESRP1, ZNF436, RP11-90D4.4, RP11-533K9.3, HPGD, RP3-348I23.3, PPARGC1B, RAD51B, F11R, RP11-405P11.1, FNTA, RALGAPA2, PEX19, RPL17P35, SLC38A4, VPS13B,
SRCIN1, AP004290.1, GAPDHP62, NECTIN4, TM4SF4, NF1, BNIP3P42, CTNND2, SRRM1P3, KB-1090H4.2, SPICE1, NPAS2, AP004289.1, CDKAL1, RP11-798G7.4, RP3-425C14.7, ONECUT1, FARP2, RP11-464I4.1, RP11-456J20.2, CAB39P1, SLC26A3, KANSL1, NDUFA3P2, UCK2,
RP11-308D16.1, RP11-995C19.2, RP11-467I20.4, ZNF799, CEP192, UBR5, RP11-619A10.1, RPL23AP22, SFT2D2, PPP1R12B, NANOGP4, LGALS4, SMG1P4, RPL24P8, PPARG, CELSR3, PRKDC, AC091492.2, PTCH2, BRAF, GCNT4, PIK3C2B, RBM12B, ZNF623, RP11-82O19.2,
DCAF6, ANKMY1, RP11-692C24.3, PPM1L, MRTFB, RPL17P25, LNPK, ATF7IP2, NDUFAF6, GEN1, RP11-123N4.4, SLC12A2, PIGM, ARL14, RP11-526K21.2, RP11-8L18.3, DDX18P1, ZNF252P, ANXA13, RP11-484D2.3, RP1-37M3.8, LRBA, IFNE, OR7E8P, FBXO41,
GPAT4, SPAG1, TAS2R41, WDR7, ABCC3, LEAP2, FYTTD1P1, AC006539.3, ZNF587B, YRDCP1, FGF19, KNOP1P2, CTD-2566J3.2, PBRM1, ARID2, WDR74, DUTP2, RP11-347C18.4, SP1, IKBKB, GREM2, RP11-3K24.2, RP11-269G24.8, RP3-525L6.2, CTA-298G8.2,
LYPD6, CYP2C9, NOP56P2, NHLRC2, CHRDL2, CORO2A, TBC1D3E, ARHGAP32, MROH3P, TAS2R62P, ZFP62, AC003989.4, RP11-809N8.6, CTD-2024I7.1, RP11-1223D19.5, DIP2C-AS1, SLC35E2A, DDX18P5, ZNF767P, POU2F1, TAS2R60, LENEP, RP11-1415C14.3, MYLIP, CFAP44,
RP11-332O19.2, LIPE, RP11-115A14.1, MUCL3, BPTF, MTMR4, MAS1L, RP11-188C12.2, HSPE1P11, ASH1L, SLC38A1, CTC-421K24.1, RPL26P35, ZNF570, UGT1A13P, PAQR8, MRPS36P4, COX5BP3, TRERF1, POF1B, RP11-32A1.2, RP11-395G17.1, INTS8, ZNF407, NDUFS5P1,
ZNF507, RNF19A, HS6ST3, ESR2, CDK12, ARL17B, MAK, RP11-316J7.4, FAM234B, PSMD10P1, IGSF10, FER1L4, SAMD12, LPP, TAGLN2P1, CYP3A5, ARFGEF2, NCOA2, COPA, RP11-134C1.1, RP11-355O1.7, ZNF442, KRR1P1, ZNF562, CHST4

Transcription factor: ONECUT2 (one cut homeobox 2)
